Inner Medullary Collecting Ductal cell, Epithelium
Mus musculus, CellMarker 2.0

Papers: Renal-Tubule Epithelial Cell Nomenclature for Single-Cell RNA-Sequencing Studies. Journal of the American Society of Nephrology : JASN 2019 (PMID 31253652)
Tissue: Epithelium
Condition: normal

Marker genes (2):
- Aqp2 (aquaporin 2): review (PMID 31253652)
- Slc14a3: review (PMID 31253652)
